# ABC-family proteins mediated transport

Organism: Homo sapiens
Source: miEAA, miRPathDB Reactome mature

microRNAs (5):
- hsa-miR-218-1-3p
- hsa-miR-324-5p
- hsa-miR-331-3p
- hsa-miR-615-3p
- hsa-miR-653-5p
